Transcription factor: NR2F1 (nuclear receptor subfamily 2 group F member 1)
Organism: Homo sapiens
Source: TFLink, small- and large-scale evidence (part 4 of 4)

Targets, continued:
MGST3, REV3L, GABPB2, CCT2, PAIP2, DRC7, HDAC5, ZNF398, INPPL1, IL5, STAT3, PLD3, CCPG1, CDK17, DPP9, RRM2B, FAM110D, CBLN3, MICU3, RTL8A, SGO2, CCDC27, MEIG1, CLTB, PLEKHJ1,
HSPB6, TRIM41, NEUROG3, HIGD2A, ARHGAP17, KIAA1614, ARHGAP23, AANAT, SH2B2, EXOC3, PLPP3, MAVS, UPF3A, GDPGP1, MROH6, KLC2, KCNK6, PIGZ, FRMD1, STAB1, LRR1, GPR157, CP, PCGF5, TAB2,
YBX3, EFL1, ZNF846, PLXNA3, RPLP0, ZNF512, SACK1A, FAABTP, CDS1, ID3, LARS2, AGA, MPC1, CACNA2D2, XYLT2, PRXL2C, DMTF1, ADAP1, TMC5, TRIP13, GPNMB, HSPA1B, MTIF3, SDHAF2, TMEM170B,
EML6, HACL1, RBM26, MEGF9, ZNF408, PHKG2, SLC35G6, CGB1, LYLDT1, GPR68, FAM221B, ARHGAP24, AARSD1, SPTAN1, MYL12A, TMEM248, EXOSC4, TM7SF2, SYPL2, CNNM3, ZNF19, FXYD6, ZNF587B, HNRNPLL, SLC39A7,
HDAC2, C5AR2, WNT7B, AHI1, LIPT2, CFAP276, ZCCHC4, GGACT, AGAP3, COIL, PTGR1, ELOVL7, MANSC1, PLSCR4, ARPC5, TRIM45, C5AR1, NCMAP, GDF10, MIDN, IL19, RGS10, LGR5, SLC25A19, NFATC3,
B4GALT6, TLCD1, TAF5, ABI1, C2, PRR36, MCM3, COG6, NMRK2, CFAP57, PITX1, ATP5F1C, KLHDC7B, ATF5, IL1R1, ANOS1, RNF103, GPR21, PLAGL1, GNPTG, ATAD2B, MYMK, ANKH, MAOA, RUNX1T1,
PSMB1, PTRH1, KIRREL2, SEC24D, FAM161A, ISG15, LGALS12, THAP9, MOCS3, SYNRG, ATP6V1B1, PRB2, NDUFS4, SLC40A1, ARMCX6, TMEM247, MAD2L1BP, GFRA2, PTHLH, COMMD2, MAST2, SOX6, CEP170B, ARGLU1, BET1L,
PTGES2, HSBP1L1, ITM2B, COQ6, NRG2, TXK, PGRMC1, FARS2, SNX29, ZNRF3, ATF7, KIAA1191, GLTPD2, EIF1AX, BICRA, SNRK, SLC36A4, UBE2M, GPR18, SMAGP, CARMIL1, ZNF560, MGRN1, C6orf136, NUAK2,
ATE1, ATP2B3, SRF, DCUN1D3, MTO1, IQSEC3, FZR1, PAX6, EFCAB8, S100A2, DNAAF11, GP1BB, YY1AP1, ENKUR, AKR1C1, EZR, LIN54, ITM2C, ADGRA3, CYB5R1, C1orf174, SERPING1, PPP1R9B, UBA3, TMEM163,
NOP58, FGFR3, MIB2, RAET1G, CSGALNACT2, CASK, B4GALNT2, TM6SF2, NT5C2, GDF2, TUBA1B, NHEJ1, RANBP9, MORC2, PAQR8, MYCBP2, FUT1, PLP2, PCDH12, NENF, STYXL1, APOLD1, TSR3, NOP56, MRPL32,
ZNF490, TRMO, LLGL2, ARSH, NOL8, RNF115, YWHAG, PIK3R2, RPUSD4, PDCD6IP, ZNF576, COL6A2, CD37, NNAT, FIMP1, MOK, THEM6, RAD17, ZSWIM9, PDZD9, NPFFR1, IAH1, C1orf52, FUOM, PTCD1,
AQP2, CS, CDK5, ULK2, TINCR, RPA2, CHAC2, CISH, ERGIC1, RRAGD, TECPR2, MS4A3, TSSK3, DPH7, WASHC5, ANKRD6, ATAD1, HUS1, SMARCC1, MAP7, TAF3, TRABD, NAA80, MAP1A, COL1A1,
MAPK14, GATA3, ZNRF2, ZC2HC1C, NR2C2, TNNT1, TMED10, LNPEP, GLIS1, ARHGEF28, LRRN2, NXPH3, OIT3, ELAC2, GGT5, PCBD1, SPNS1, CDAN1, RXYLT1, STX17, LDLRAP1, HMOX2, ZDHHC13, NUP62CL, ABCB7,
PRR23A, TERF2, NIT2, FGD2, PCDH9, CD2AP, NFS1, EEF1E1, SLC45A4, UBE2S, MIEF1, RP1L1, KIAA2013, TUFT1, NFKBIL1, PXMP2, NDUFB11, CSAD, HAAO, RPL8, PC, LRSAM1, LRP6, YAF2, ANKRD36B,
COX4I1, FASTKD4, CCER2, PCMTD1, ACTR1A, GIPC2, AGPAT2, USP42, CRYBA1, RPRD2, FBL, PFKL, DENND6B, C12orf76, ARL8B, SYNE3, RIOK3, SHROOM1, PSMD8, NDUFA8, SLC60A2, PRR13, PET117, EFCAB14, SHKBP1,
TIMP3, PPP4R1, CD3G, ERP44, OGT, OSGIN1, LTBR, PARD6B, FADS3, CHRNA1, MICOS13, AP1S2, ZBED6, F2R, WWP2, NGFR, PTGER1, NELFCD, POGK, DNALI1, LAMC3, LRRC75A, MYADML2, ZNF419, LRRC75B,
SLC25A24, GADD45B, COX17, ARPP19, NCDN, TRIB3, ZNF610, PIGK, PLPP1, TPST1, WNT11, LIPC, PIM1, CCNI, MBLAC2, SRPK2, G3BP2, CBLIF, RNGTT, DNAH17, USP39, CD69, HLTF, UHRF2, CLDN19,
SPDL1, SNX10, HIKESHI, RHO, ARL5A, SNRPA, ARSJ, HILPDA, LCOR, ING1, PRTG, NUP153, MANBAL, FAM177A1, ANAPC5, PTPN12, CYP2R1, CPNE2, PSPH, LIMCH1, EMC9, DMBX1, SACK1D, CFHR4, GLYATL1,
ZG16, PAAF1, ZNF160, TRERF1, TXN2, HTR2A, GALNT1, SPSB1, CHURC1, ZWILCH, ZNF32, MKRN1, RCOR1, NPHP4, ECI1, INAFM1, CDC73, RNF10, KIF20B, PIGC, MIR1915HG, LIMS2, LRRC1, NAPEPLD, FAM106A,
AKNA, TGFBI, SHISAL2A, THRA, MFSD2A, LCN9, ZNF675, ZNF497, RFX5, G6PC3, MSMP, RBKS, LRRFIP2, NFKBID, ITPKB, IGFBP4, KNL1, ERN1, MYL4, AP4E1, EFEMP2, SAR1A, DCP1B, RALA, METTL2A,
COPS7A, SEPTIN12, PADI4, SP1, ALAS1, SLC2A10, WDR6, RORC, BRMS1L, SKA2, BOD1L2, ZNF775, RADX, CHD8, LAD1, HPS5, ZBTB35, EBI3, FAM53C, NTN1, SNX19, PCDHAC1, ZNF14, DUSP4, PGP,
ETV3L, YAP1, TM9SF1, SH2D7, CTSH, MTCL2, XYLB, PTK2B, GIPC1, DCTPP1, PHACTR1, BARX1, CALCRL, CLCF1, SLC46A2, DNAJC30, C2orf78, SNAPC5, RASA3, FRS3, SPRR3, CAPZB, CCDC125, PIN1, DCTN5,
HJV, PLCG2, PROCA1, PITX3, CCDC92, BRAT1, CRISPLD1, TRIM52, ZC3H12A, BACH1, RTRAF, ESYT1, CYLD, BMP7, TAGLN, MAMLD1, ADAMTS14, LOXL4, LUC7L2, ZNF519, BTG3, GPR37, MCTP2, WDR43, C1orf162,
TOP1MT, EFTUD2, ZNF718, CDC42SE2, FAM199X, CYTH1, LTO1, DHX37, NHSL3, GATA1, ACYP1, METTL27, MRTFB, CDK5RAP1, NAT9, GPR27, CASP2, ENY2, SACK1H, KCTD3, AKAP7, MAP3K3, EZHIP, TREH, PTPRE,
VDAC2, GGT6, MTERF3, SLC52A2, CLNK, ACTN4, MRGBP, CELSR2, H2AC14, RNF223, NDUFV1, DHRSX, PDE12, EIF6, KRTAP10-12, ALAD, SPATA6L, TOGARAM1, CAND1, ZNF708, CTPS1, IGKV6D-41, GALT, GREP1, NAE1,
CHST11, SASS6, MARCKSL1, SH3BP1, KDM1A, MEIS3, MAPK9, SNTA1, NNT, ALG1, DDA1, P4HA1, LIME1, LAG3, LYPD3, MFRP, TMEM72, E2F1, MPLKIP, PTPN1, RPL22, ARIH1, NR2F6, TOP2B, SHISA2,
ING5, CHN2, CDKL5, PNKD, ST6GAL1, RAMP1, BYSL, ZKSCAN5, IRAG2, PRR7, APH1A, ZIC1, COTL1, MYO1B, SIMC1, ZNF18, TRAF4, PSMG1, GALNT10, ZNF257, SRP9, RSF1, AKAP8, MNS1, ZNF555,
CELSR3, KANK2, VLDLR, FAM185A, GRHL3, MAT1A, TMEM143, SPEF1, DDX18, GABPB1, SMTN, KATNAL1, UBE2G2, TRIP4, GRK3, SLC7A1, EPG5, KIZ, EXTL3, CLEC7A, TMEM53, FHOD3, NRDC, RPL12, COG2,
UBR5, RAB42, C17orf100, LDLRAD4, GALNT12, STK25, CYP4V2, PCDHGC3, G0S2, LRATD1, CCNO, BSCL2, APC, ERAL1, PLIN3, CAMK2D, UBQLN1, NEUROG2, TWF1, MAN1A1, NEO1, ARF3, SLC6A8, ACAP3, LOC402624,
SH3BP5L, CFAP206, KCTD17, ODC1, NUP98, CHST13, TAC3, SPHK2, ZNHIT6, NMNAT1, COL26A1, EPHA6, CFAP298-TCP10L, EPM2A, RPS6KA3, PSMC4, FAIM, LRPPRC, FXN, LSM14B, WASF3, BIN3, CSTF3, MESP2, PSEN2,
VSTM5, TMEM200B, RBM25, KCTD15, PCDH20, WNT5B, NDUFA2, ILF2, CNPPD1, SSTR5, DBR1, TELO2, DNAJA3, TNS2, ART5, ANKRD23, PPP1R14A, MORF4L1, ZNF707, ZC3H14, VGLL3, NCR3LG1, LIPH, ZIC3, RNF43,
PHF12, SLC35B2, COX11, MIOS, HOXC12, STARD3, SREBF1, LPGAT1, CDC16, PDE5A, EFCAB5, RIPK1, SAE1, TRAP1, MED4, DCUN1D2, CERS4, CYP2C8, ZNF768, SH2D5, PADI1, TTLL1, FOXL1, R3HDM1, CDK11B,
USP34, CELF6, ATP6V1G2-DDX39B, ABAT, C2CD2L, DBNDD1, H2AC7, RANBP17, MATCAP1, SPIN2B, SLC10A3, CFAP20, SLC13A2, ZSCAN25, UBXN1, HPSE, FGF18, ARHGAP10, JUND, KRABD3, WFIKKN1, FOXP4, TUBB2A, UMPS, DNASE1L2,
PHF21A, LYRM1, LOC102724560, PPP1R12B, COA4, DICER1, SCNN1G, CENPM, CLEC17A, TFCP2, CCDC88A, RHPN1, PIK3CG, FSD1L, OTUB1, TARDBP, PHF8, RNPEP, ANTXRL, RHOH, BPIFB2, RELT, RASA1, PRR25, ARID3B,
TOP1, ZNF844, LYZ, FAM13B, CPS1, CASP3, CEP57, KCNH8, ERMAP, NEFH, PHGDH, RTF2, TYROBP, ANAPC16, PHETA2, CBX3, THOC2, RNF34, RAB3IL1, CARD19, DDX19A, CREB3L4, SMG7, RBPJ, C1QL1,
SNAP29, CLK3, RFX2, TCF7, FBXO2, SORCS2, PIM2, TMEM62, CHD2, CPT1A, DDX3X, HMGA1, NEK2, MRPL37, AMER1, EIF4G2, ARHGEF16, BNIP3, JSRP1, SH3RF2, IQCH, TMPRSS9, BMPER, STEEP1, METTL8,
BBS12, PABPC4, PRR14L, DYNC2H1, DCAF4, METTL4, ZNF75D, TMCC3, GLRA3, ANKRD26, BEND3, TARBP1, SPG11, CEP295, FIGNL1, AAAS, CYP11A1, NRBP1, ADM, POP4, SNRNP25, SH2D3C, PRKCSH, DNAJB1, NQO1,
LINC02898, CNTFR, FNDC8, LSM6, TNFRSF10A, EFNA1, TMEM131, ADD1, TXNRD1, ZSCAN26, MATN1, CTTNBP2NL, VAMP8, ANKRD35, SYCE3, TSPAN2, PTDSS1, STAG3, THOC7, ACOX2, CAPS2, PDIA2, RHOD, DDB2, ADI1,
IFT25, CDC42EP1, TRIM61, TYK2, EIF2B3, TMEM86A, LGR6, SPRY1, USO1, MISFA, KANTR, PRRT1, UNCX, ADCY10, MPP2, TMEM129, ZMYM3, RIOX2, IKBKB, PPP1R27, EMILIN1, SEMA4B, HMGCR, LDHC, NFAT5,
RARS1, GHR, TMC7, SLC25A30, MRFAP1L1, DENND4C, PDIA6, ACSL1, TTC21B, ZSCAN10, ZNF613, SELENON, TBXAS1, NRG3, FCHSD1, CDK15, NIPAL1, BTBD2, COPG2, MTMR9, RDH14, LPCAT3, SKA3, ACAD8, CHMP4A,
SYF2, CADPS, FAM187A, RUVBL2, FAAP24, KCTD13, ANAPC11, LRRC9, CYP2W1, MTR, SQSTM1, IKBKG, SYTL4, ZSCAN5A, CTSW, KYAT3, CATSPER4, SEMA4C, NUP37, TMEM67, MDM2, SLC22A8, DTD2, RHOF, CPXM1,
ZNF384, SPINDOC, NAIF1, PCSK7, SRC, MTCH2, TANK, SIGLEC7, SNX15, BCL7B, TSNAX-DISC1, RNF13, LRRC8D, PRMT7, ELF1, SLC25A36, AOC1, CCNG2, CCRL2, WRAP53, PITPNA, ATXN3, BLTP3A, ART4, ARRDC1,
RAD51D, RECQL, NDUFC1, GID4, TRMT11, TRIM6-TRIM34, NXPH4, GKAP1, CCDC146, AFAP1, WNK4, DHX30, DHFR, DTX3L, BAG2, CGREF1, RSPH14, ST3GAL2, EIF4ENIF1, C1GALT1C1, LPIN3, ZNF589, PLSCR2, KLHL18, TNFRSF10B,
IFT46, UQCRB, PLEKHB2, BCL6B, NAGLU, RNF40, CIAPIN1, SGSM3, DDX6, PLCD3, SUCLG1, COL7A1, RAB3GAP1, APPL1, TUBA4B, SPON2, HMGCS2, DSN1, PRR5-ARHGAP8, ITGA1, NRAS, MIA3, CCDC40, USP36, EXOSC3,
OTUD6B, NDE1, HSD17B6, GPR17, TEKTIP1, CRYAB, KIF2A, ZNF805, GLI4, RILP, PDLIM7, YIPF3, C20orf203, TMEM179, SAT2, ZNFX1, TMEM135, NEK6, PRDM8, COX10, FZD5, EGR1, UBE3A, KDSR, EEF1A1,
SULT6B1, STKLD1, DDX41, PNMA3, FAAP20, RNASEH2B, MBD4, SOWAHB, KIAA0319, RUNDC1, DDX43, HCFC2, SLC26A10P, GRINA, MCM7, KCNQ5, NID1, HOXD1, NCOA4, SMIM14, AKAP3, CTCFL, TMEM79, XRN2, PCDHGC4,
EIF4EBP2, STXBP1, SNX18, RUSC1, ZNF786, PTPN23, ARL14EP, PNPT1, DDOST, DPAGT1, CGB3, SGK3, GOLGA4, VAC14, TMEM223, PMS2, TNNT3, MTA3, EXD1, TMPRSS3, NOP53, NDUFS5, RXRB, CDCA7L, ZSCAN16,
CENPS-CORT, MTSS1, ZNF518B, RAD50, A2M, RAB12, FAM124B, CABCOCO1, ACP1, AHSP, MATN2, STX6, TRAK1, NPL, ZNF142, INTS6, ANKRD16, GNAT2, NOTCH1, ZNF394, GATA2, NCAM2, CFL1, FNDC10, FXR1,
BABAM2, TUBB4B, PRP4K, GRN, IFT38, ANXA2, CALCOCO1, TM4SF19, RUBCNL, LBX1, TCEAL5, CHD1L, KCNS2, CD6, APOO, NLRP12, FNIP1, SLC25A12, AZIN1, SDHC, RHOG, HES4, PPIG, TRIM72, MINAR1,
SPATS1, ST6GALNAC2, LIN9, SKI, COMMD8, LRAT, ADCY7, TPX2, MYO7A, MIB1, TIGD3, SERPINA3, JUNB, NUP58, MRPL48, H1-10, EEF1G, MRE11, NEU2, MAGOH, MAP2K5, ATP8B4, TTYH3, POLN, APRT,
PSD, RGS2, SLC9A2, ZFHX3, MOB4, MVP, PLVAP, UCP2, STON2, SPTSSB, YTHDC2, BATF2, FOXK2, IL23A, NUDT15, MLLT6, CYP27A1, ZNF180, SEC13, HABP2, TRNP1, PLK3, ID2, NAA16, NUBP1,
HMGN1, MANEA, KLHDC1, KRTAP10-4, RBPMS2, HPS3, U2AF1L4, C22orf46P, ACBD4, MED17, CEP131, STAT5B, ZCRB1, TMEM266, LRP12, COPS3, LAMA2, NODAL, DNAH3, MYH10, TMEM126A, DCAF12, HSF2BP, CDHR4, DCLRE1A,
NANS, GNS, SLC37A1, GJA1, TM4SF5, SEH1L, ALDH4A1, H2AC25, TRAPPC9, SMG9, CH25H, TIMM17A, TRIB2, SCTR, PBRM1, TRDC, UFSP2, BCL10, SAP130, SLC26A8, AMIGO1, BHLHE23, GAB3, LIF, STX10,
CABLES2, SDHB, LIPE, PKD1L2, UGGT1, CILK1, TOMM7, FYCO1, ZNF614, SLC46A3, UQCRH, SOS2, LSM5, SLC7A9, LYN, LILRA2, AP2S1, RASSF6, RGR, HRG, CCNC, PPP1R37, ZNF784, LRATD2, AOC3,
LPIN2, GLRX5, AKAP10, LIN7C, MTFMT, EIF2AK1, POMGNT1, CCDC148, SCRN2, NPAS1, DACT3, KLHL40, SIRT4, TMEM250, ARHGAP19, ATAD3A, KNTC1, CHCHD4, SERTAD4, ATRX, KBTBD7, AMIGO2, AFG3L2, DLX2, NOTCH2NLA,
KATNA1, BUD31, NDUFA7, C2CD5, ZNF677, NDUFS1, RPS2, ZSCAN22, PHACTR3, F11R, LMF1, KLHL4, PARP14, STX16-NPEPL1, BBIP1, TENM3, ZNF695, THAP7, RNF212, TRIM14, TMEM63A, CA13, CNBP, COL11A2, UACA,
SMARCE1, CHLSN, SMIM19, BTC, DMWD, MRPL30, EPHB2, PARVB, NEK5, OCEL1, RING1, SMAD7, SOCS2, SND1, NKX2-3, PSMD10, DNAJC16, RNASE13, DUSP1, SRSF11, SDK1, TTC23L, LRP2BP, PRADC1, OTOP3,
CENPS, DLL4, KLK9, RPL39, KIF21A, MAP1LC3B, MRPS25, YTHDC1, NUDCD3, SNRPC, ST3GAL5, FAXC, VPS26A, UBR1, TRNT1, HOXC5, PYCR1, CNTD1, FCRL2, VPS37C, RPS23, PDP2, CTRB2, ANXA5, CCDC186,
ATP6V1C2, EIF2B5, IK, TMEM138, EGR3, EGFR, B4GALT5, LAMB3, NAT8, RABIF, CPA1, MTM1, BARHL1, ARHGEF12, LEO1, AEN, PAK1, VPS13D, SPAG7, RALBP1, COL6A5, TTI1, ZNF195, POLR2G, PLXNC1,
DMXL1, ARC, CELA2A, LYNX1, CENPK, SLC16A11, CCDC3, NOL12, UBQLN4, APTX, MSR1, FSIP1, HASPIN, KIF22, SLC17A5, CA8, KNDC1, G6PD, KMT2A, STYX, CCDC59, TNNI3, TMTC2, MARCHF10, IVL,
ABCC6, SDHAF4, ADAR, STX18, TMED1, OPLAH, LTBP1, RGS7BP, ZNF706, COX20, CHSY3, INTS11, DYNC1LI1, SNX7, TBX6, RAD52, MED28, MAST3, CAPN5, RAB33A, INTS12, CHCT1, TMPPE, SNX17, NUP42,
HNRNPA1, LYSMD1, IDH2, TMEM52B, COX7C, POFUT4, CNTN4, ZFPM1, HACE1, CARINH, EBF2, RNF220, HSPA1L, OSR1, NLRP7, ODR4, MGAT4A, RFXANK, RBM34, C4orf33, RMP64, DAPK1, GRSF1, CDIPT, PRRT3,
DYNLT4, DLX4, GFOD2, IL27, CTNNBL1, TFF1, FAM133B, HLA-DQA1, NOG, ZMYND15, TMEM65, PRDM15, EHHADH, DISP2, PNO1, TRMT10A, GSTO2, MED30, VPS51, UBC, CLASRP, WBP4, FAM76B, SATB2, CT45A10,
ESYT3, NR3C2, TFB2M, LIN28A, VNN2, LRP2, TBK1, IFI27L1, DFFB, OSBPL6, CBX4, RASSF5, MYO15A, PYM1, HSPE1-MOB4, EPB42, HCAR1, FOXP2, ADCY4, MARS1, GDPD2, ARL6IP1, KDF1, B4GALNT3, PSMD1,
PEX10, WDR44, EML5, SBF1, TESK2, USP9X, KCND1, HSPA13, MAP3K10, ATP6V1E2, CYB561D1, ERF, LMO2, ADISSP, INTS15, DUS2, NAPG, PRAP1, SSPOP, PPM1M, ACADS, CALM1, TCF25, DDIAS, EMC10,
HDDC2, HEMK1, DCAKD, PIN4, ZNF562, SLC9A5, ERICH1, CD40, COL9A1, NADSYN1, RUFY1, ANO10, LDB3, MCU, NDUFA9, FGF17, MICALL2, ROPN1L, PSMD3, ZNF304, HOMEZ, PURA, TGFBR3L, TRUB2, IVD,
BMP8A, HMGCLL1, NDFIP2, ARHGAP12, EDEM2, MFSD8, SEPTIN8, TMEM50A, TMEM167A, ARHGDIB, TMUB1, IL23R, MRPS27, GBF1, ZNF688, MLXIP, AUTS2, SPHKAP, MORN3, SCGB1A1, FAM162B, MRPS10, ZSWIM6, SP9, EFNA3,
PI15, RCN1, EPB41L1, ANKDD1B, EXOC8, ATP6V0E2, DCUN1D4, ST13, HDAC6, PCSK4, POLR3A, TLK2, NTN5, KLK13, PLPP6, WFDC3, MUC12, PTPN11, IKZF1, AGFG2, ZNF322, DMRT1, FGF21, ACSS3, TPBGL,
TALDO1, REXO4, MMS22L, HDGFL1, CEP164, SUSD2, YES1, ZNF35, BICD1, LRRC40, PSPN, IGF2R, LACTB, TICAM1, XAF1, STRN3, DNAAF9, ESS2, CNTNAP1, VPS39, NCOA1, ARL2, CIRSR, LIM2, STOM,
RAB31, TOR1B, CEP89, ENPP3, ZNF580, ADK, RPL13A, EIF3G, RBM46, HARBI1, FATE1, CLU, SAP25, GYG2, MCM9, HERC4, AIFM3, RBCK1, ARPC1B, SIGLECL1, HEXA, CES1, OSBPL10, SHANK3, SPMIP6,
CAMTA2, OSBPL2, RASSF7, FAM174A, BORCS5, BPTF, NPTX2, MIGA2, POU2AF1, ZNF559, GRIFIN, TP73, EFHB, VSIG10L, GRPEL2, TMEM168, GRIN2D, TCP11L2, NDUFA11, RPS20, CTNNA2, PFDN2, DUSP5, THBS3, SNIP1,
NUBP2, GEMIN4, DERL2, ANGPTL1, NR4A3, FOXB2, PTAR1, CORO2A, ALPG, CDC42SE1, RNF20, NCR1, CCDC154, ARSK, SSTR2, ZNF582, RNASE1, COX4I2, TATDN2, CUX1, STX16, CSNK1G3, ACTN1, PAEP, TFF3,
SCOC, C8orf48, RNF168, WWC2, MGAT1, VEGFD, FOXL2NB, EIF4E, CHTF8, GYG1, SLC49A4, MDN1, PTCRA, AFF1, FBXL13, ZBTB44, EYA2, UNKL, IER2, MFSD2B, FTCD, KRTAP12-2, IL21R, ICAM4, ACTN3,
SECTM1, SDF2L1, GPSM2, ZNF117, GGPS1, ZC3H12D, PTPRS, OR4K5, SNAI3, SAXO5, KCNS3, FNDC5, TARS1, HDHD3, TEAD1, RNF125, C11orf86, HINT3, SHD, LRRTM4, ZNF83, ZNF236, MON2, ARFGEF3, FLOT2,
CDH4, PEX39, SLC35A2, LYPD6B, RAB5IF, CLUH, POMT1, CBLC, LMAN1, MN1, GBGT1, RFX3, RABEP1, DUSP10, ZNF276, SYT2, APMAP, MAN2B1, DCSTAMP, ZNF507, EHMT2, RBBP9, FGF19, DCTN3, CLHC1,
FERMT3, FKSG59, IRS1, DHX38, CCNE1, TLCD2, DRC1, SLC27A6, C3orf80, SRSF2, TRAPPC12, PDCD2L, PITPNM2, SMIM15, OXLD1, TLCD4-RWDD3, SSR4, ST6GALNAC4, TSEN54, RNF152, ZNF134, NUDT1, CEP192, IFNLR1, ANXA6,
HACD4, JAK3, FOXA3, SSC4D, XRCC5, FBP1, NOL11, PVR, CFAP73, CYTH4, DAB1, UBE2V1, CRB2, RBMXL1, GPR137B, CBLL1, RP2, HMOX1, GPR101, PLEKHG4B, TXNDC11, UBXN7, PRPF6, OTX1, ZNF439,
DKK2, NOA1, ZBTB46, ZNF184, ZNF792, EGFL7, NLRC3, CSF3R, ZPR1, SEC22A, VASP, CENPI, MYOM3, ZBP1, CALM2, NLRP2, LAGE3, SCP2, ZFYVE16, SAV1, SYK, ZBTB34, RAB5B, CBLN1, RCL1,
MYO1E, E2F2, STX1A, C2CD4C, IL4I1, RNF144B, MUC3A, PRSS51, KATNB1, ATP5MC1, SYPL1, TRIM46, CHML, PPP2R5C, STARD13, CCDC170, MS4A13, CDK5R1, ARL5C, PDLIM5, GPC2, WNT10B, PCSK9, MAB21L3, MPND,
NANOS1, CALU, ARHGEF3, NLE1, PTTG1IP, PAIP2B, FAM3C, CCDC171, WDSUB1, TWF2, LKAAEAR1, DMRT3, TCF23, CHIT1, MLX, ZNF674, ATL3, SBNO1, RGL1, FAM91A1, HSD3B1, RAE1, LRRK2, FAM117B, MPI,
FZD1, NUDT4, PDE8A, VANGL2, PIANP, NSG1, ENO4, SCYL2, PPIL3, HAUS5, TMEM170A, PPIB, GRAMD1A, CCND2, PDE9A, ADRA2A, SUMF1, TAF6L, CHRD, NT5DC4, DNAJB9, NRARP, CLN8, SDCCAG8, PNPLA3,
HSD17B8, HDAC7, THAP1, ZNF518A, ASRGL1, RPL23A, S100A1, MZT1, SELENOS, MECP2, ANP32E, SLIT2, FHIP1B, PCLO, PURB, BNC1, GUCD1, A1BG, CATSPERD, DLK2, ATP5PF, FBXL8, PRDX2, SLC4A4, HS6ST1,
SART1, SPN, ANKRD2, ZNF423, TM9SF4, DNAI4, MTPAP, SLC35E3, PRMT2IP, SLCO1A2, SMIM24, RNFT1, SMS, NUTM1, L3MBTL1, GYPA, EHBP1L1, IRX2, MOGS, ASTN2, CRELD1, LIX1, DIS3L2, KDM6B, ACAA2,
C19orf47, CCDC66, C19orf67, FRMD4B, RNF180, CEACAM8, ERLIN2, FUT6, HYLS1, PSG4, HNF1A, ZNF133, LAS1L, SLC6A19, TBCA, GID8, IGF1, ADAM8, EWSR1, NIPAL2, PRR15, C22orf39, ZNF324, OMP, FAM50A,
ABCF2, H6PD, OXCT1, CAPN11, MRPL16, JAG2, UTP15, EIF2D, FAM151B, CCDC9, TAFAZZIN, JHY, STK38, ARHGAP11A, DRG1, DOCK4, RPL10L, ACOXL, TRIM36, MED14, SOX5, ZNF607, CYP17A1, AP5Z1, TONSL,
ZNF26, GNB1L, C6orf132, PDE4C, ITK, LIMK1, MED24, PPP1R12A, DCXR, PDGFC, PLEKHA1, PLCD1, GPR82, KCNG4, MAPK1IP1L, POLE3, APOB, CPLX1, TCTN2, C5orf47, CCNDBP1, CACNA2D3, ZNF778, TUBA1A, BCL9L,
SPG7, GIGYF1, SH3BP4, RDH12, ZNF517, BIN1, AP3D1, GAL3ST2, ZNF114, BHMT, TMEM95, SLC19A2, TPR, GPR137, DBNDD2, MTAP, CNOT7, IPO8, SRRM1, H3C15, ITPR1, RPL7A, TPT1, PCSK5, MOV10,
AP3B1, RHOA, ZNF451, MCTP1, TRAM1, EOGT, DYNLRB2, TXNIP, GAB4, CMIP, PAXBP1, LYPLA2, WDR3, GCSAM, MACC1, HMBS, KIF25, CBX7, PDCD2, CRAMP1, LPAR2, TRAPPC2, CHST5, ZBED1, RANBP6,
LAMP2, HEATR5A, SFTA3, PRDM1, RHCG, MCPH1, SLC11A2, ZNF346, GLCCI1, TNFRSF21, PABPC4L, CIBAR1, LIN37, PPP2R2A, ZNF621, DBT, SLC16A1, ATP5MF, CSNK1D, LSP1, AIM2, GINM1, MTMR4, ATP2B4, RCOR2,
MASP1, THAP4, COMMD10, ADGRL1, REV1, LGALS2, PLEKHD1, SHC1, TUBGCP4, SLC25A15, DCP1A, RARG, CCNB1IP1, TP53BP2, CD22, ZNF25, NPR2, SOX18, WWC1, NRSN2, SLFN13, PBX1, RSPO2, PKIA, OTUD5,
RB1CC1, CEP19, SERPINB6, LCN6, SASH1, SLC31A1, ZNF274, HOXB3, APOL6, GATB, PKIB, TMEM225, MPHOSPH10, ADAMTSL5, ZBTB8B, LYRM4, UROS, KLLN, DMRTA1, LDHA, TMSB10, CPD, NOL9, DDR1, ABT1,
IFT54, DMRT2, TCEAL3, BROX, CCNF, ACVR1C, BIRC6, BRI3, PIGW, ZBTB32, CDK2AP1, PSKH1, DIP2B, PNKP, MLYCD, TRIM62, EXO1, NIT1, ACHE, HECTD1, CREB3L3, KCTD6, VPS35L, FDXACB1, PHYHIPL,
ADSL, ISLR2, TAOK1, CUL2, TUSC2, EDRF1, LMAN2L, PPP3CC, MDGA2, SFPQ, WDR48, UBA1, CFAP298, PNPLA2, TP53BP1, ADRA2C, OTUD1, EIF2B4, TRIOBP, ALDH18A1, BBS5, PLAU, DEXI, BDH1, INSIG2,
PLEKHA7, TMEM147, ATP6V1D, HTR2C, ELP4, PCDH17, MRPS30, LRRC14, RPP25, EYA3, ZNF181, DNMT3L, MRPS33, H2BC14, GLRX, EPS8L3, TERF1, R3HCC1, USP45, R3HCC1L, TGFBR2, SLC35B4, VASH1, ZNF525, MTBP,
UBE2Q2, CPTP, PTPN22, CBL, SLC22A14, PLG, SPSB4, TRABD2A, PRTN3, NT5C3A, GLIPR2, CCDC159, TMEM255A, BST2, THOC6, TMEM52, ARL6IP5, LANCL1, C10orf143, SLC9A8, HNF4A, FBF1, WDFY4, GAR1, IGFBP7,
DBF4, HMGCL, WDFY2, ZNF45, TTPAL, TNS4, SHC3, MOB1B, EPC2, ARHGEF1, GPR161, UTP14A, GDPD4, TIE1, NAA10, RNF130, VWA8, HID1, ZCWPW2, SH3GL1, HMGN4, RPAP3, OAZ2, CCDC174, MEA1,
IFIT3, CWC25, GEMIN7, STARD8, NFYB, EFNA5, ADAMTSL4, BDKRB2, TMED7, PACS1, C2orf42, KLF11, PPP2R3A, CYP27B1, ZNF565, NPFF, IGF2, GSK3A, CLEC9A, AHCY, CENPN, POU3F1, B3GNT4, ABCB9, SLC2A11,
SDS, LAIR1, RECQL5, WDR47, RBM45, UBXN8, AGO2, MYRIP, ZNF280D, ARHGAP6, MAPK10, TLL2, GOSR1, TRMU, TMCO1, ABCA12, DOP1B, CACFD1, TEX44, TMEM243, SLC22A7, AXIN1, PGGT1B, TRIM47, TRGV8,
TSPAN1, PTGS2, MSANTD4, KARS1, NIFK, DMAC2L, SOHLH1, SP2, KRT9, PAGR1, C6orf141, SULF2, MAU2, BLACE, ZNF57, ZNF579, BMPR1A, FAH, TMEM201, HS3ST3A1, SACK1F, MUC17, PARD6A, ETS2, SAA2,
UNC13D, NBEAL1, HES1, ZNF141, ARMH4, ETFB, DNAJC17, MRPL42, MRPL18, DLST, CENPP, CDK4, STARD7, SPICE1, YEATS2, EIF4A2, IMPACT, DHH, FLT3, THADA, ERCC6L2, PSMD9, TMEM269, LRRC34, STUB1,
TNRC6A, PFKP, HSPB2, KIFC1, NEDD8-MDP1, DESI2, MOB1A, SLC12A9, H2BC9, FAM78A, PSMB3, FRMPD4, PKM, CTHRC1, ATP5MK, LSM4, TMEM126B, WARS1, HSPA1A, ENDOD1, MYO9A, CNGB1, ZNF609, RPP21, TRMT5,
FBXO36, POFUT3, JMY, TBC1D9, SEC24A, MARK3, ABCG8, TMEM35B, ZFYVE28, GNA11, SEMA4G, BTF3L4, MED29, DYNLL2, SIRT6, ST8SIA1, TMEM43, SNRNP70, ZNF638, WDFY3, NFATC2IP, MED23, STAM, PIGM, PKP3,
ARHGEF10, TRNAU1AP, SLC25A22, LGI4, INHBB, AHCYL2, NAV1, RPS15A, SPACA1, BTBD1, RASSF2, ZNF512B, KCNJ10, AARS2, EEF1AKMT4, FCHO1, RPS19, MRPS6, AKIRIN1, TBC1D22A, CDH11, C6orf120, FAT1, GRM7, FKSG62,
TNFRSF13B, LEKR1, TEFM, ZNF736, PRPS1, TJP2, E2F5, MRTO4, AKIP1, KDM5B, SYCE1L, INHA, BOLL, ETAA1, MYOCOS, SEMA6B, SNRPB2, C19orf44, PAQR3, TNP2, PTPRU, CACNA1E, GNA15, ZNF524, GREB1,
UBA7, INF2, FOS, TM9SF3, CIMIP2A, TMEM120B, ACVRL1, FBXO48, NKIRAS1, CAPZA1, AASS, PPIE, DVL3, SYT11, ZNF385C, ZMYND10, PRR18, ABHD17B, CASTOR1, DNASE1L3, SHISAL2B, TEP1, AGFG1, FUT8, DEDD,
ARHGAP1, POLRMT, ELMOD1, TXLNA, ELFN2, SPATA32, ADCK5, VAPA, TCERG1, MFF, TRIM67, WDR4, COPS6, ACOX1, MACROD1, TMEM222, SLCO3A1, MITD1, ANKRD55, CIMAP3, EIF3D, DCDC2, DIAPH3, SLC5A3, NANOS3,
OSBPL1A, YOD1, COG3, ULBP3, GUCA1A, SMC2, COMTD1, FAM168B, CPAP, INPP5B, IFT70B, KLHDC8B, SNW1, PLEKHO2, OXT, NHLRC3, HLF, ARMC3, SESN2, TNNC1, MCL1, RTKN2, ERCC6, IQSEC2, TDP2,
MPZ, TAS2R13, GPR15, BBX, FAM110C, LMBR1, SPIN1, CYTIP, LSM3, MRPS31, ATRAID, ATP5MJ, FAM162A, POMP, CD7, LGALS3BP, PKDCC, JADE2, LCN10, SIGLEC12, STK36, PWWP3A, TRMT1L, PIP5KL1, GJC2,
ARMH3, VPS45, TNFRSF1B, GNAI2, RIN2, RPL7L1, MADCAM1, POLR1G, ZRANB3, MAN1A2, AMOT, DOP1A, SYT1, WRAP73, GLE1, LRG1, LIG4, PCP4L1, RGS17, ACAT1, MICU2, PLEKHH3, MCF2L, TTI2, CHD5,
ERC2, TMPRSS5, CUEDC1, BORCS7, CHD1, THAP11, SMPDL3B, CHTOP, ZFP90, NBPF15, C6orf47, RAB34, LRIG2, APOM, CLDN24, DDX31, IFTAP, CKLF, PTX3, MRPS35, ZNF280C, UQCR10, MYRFL, POLDIP2, AQP6,
BSX, ATF6, ZNF714, FOXO6, ANKRD37, PCNX4, AURKB, CDCA4, ACSM4, GSTZ1, MYO19, RDX, RPS19BP1, FST, SORD, SLC68A1, SELENOW, PSMA3, FBXO44, XRCC6, SKAP1, ATP1A1, TBX5, ARID3A, CHERP,
IL6R, TTC7B, LYPLA1, MED16, LGALS3, RFC2, KLHL27, GDF9, ZNF318, KLK7, SEC61A2, HRCT1, CEBPG, RPL27A, GEMIN6, ASDURF, CIMIP6, FNDC11, CRYZL1, WFDC10B, PRR5, MRPS18B, ASIC1, BEST1, NPHS1,
HBQ1, TTLL10, HSD17B11, ZFP41, KSR1, RAB24, ITIH4, PYGL, EXOSC6, ISCU, SCRT1, HMX1, E2F4, CAVIN3, PHF19, FOXI2, UBXN11, SPAG8, PPM1F, SPG21, ANKRD39, CDC123, ZNF429, EP300, NQO2,
KGD4, STEAP3, KCNQ3, TMEM161A, ABTB2, GUCA2B, PROZ, SLC1A7, NUB1, ILKAP, TIMM13, ALKBH7, LIN7B, COL9A2, MIA2, KLHDC4, TMEM275, SUSD4, GSTA4, MAPK13, CMYA5, COX6B1, TMEM14EP, LTK, KLHL25,
P3H4, SRP14, MTFR1L, SKA1, LAT, MAML1, SAYSD1, RB1, KAT7, RETREG2, PROSER2, STRA8, ATF4, BLNK, DYRK2, DYRK4, LY6G5C, GTF2E1, MEIKIN, IRAK1BP1, OBSCN, IGHA2, UBE2L6, SNX21, MNMIP1,
AREG, ARHGAP31, LETMD1, MBL2, TAPT1, CENPL, EIF5, HEXIM2, TBC1D15, NGEF, CDIN1, SLC25A13, PCCB, SETD1A, CAMTA1, MAPK12, NUCB2, N4BP3, AURKAIP1, ELP5, SLC6A13, SF1, SIX1, RRP1B, SLC15A3,
S1PR3, TMEM237, LMBRD1, RBP5, SURF2, KRT86, PEX12, LGR4, SOS1, ROGDI, CAPN2, LACC1, ATP8B2, SMPD2, ENPP2, ACAP2, CCDC110, RFPL3, RMND5A, LHX3, GRIN2C, CERS2, SBSN, C8orf58, ZNF506,
SCPEP1, TMEM68, RAB20, MAZ, DTNB, HBD, UBL7, LCORL, TFIP11, TBKBP1, EIF5A2, CHMP1A, DGKH, ULBP1, STRN, LDHD, ZBTB49, VPS52, QRFP, APOE, ARSB, FAM43B, NCSTN, TNRC6C, RIF1,
FAM86C1P, ACTR5, TERT, VANGL1, F12, TACO1, ZC3HC1, LYSMD3, MEAF6, DCTN6, DDX28, KLF5, NLRC4, LRRC8C, TIA1, UBE2D2, DRAM1, ATP2C1, TAS1R1, USP35, PIK3C2B, PPP1R10, BTBD3, FLNC, MOCOS,
UGCG, CYP4F11, NAF1, MTHFD2, FOXRED2, ACSF2, IL17RC, TSSK6, KXD1, HSPBP1, ANKRD12, SCAF4, UPP1, C15orf62, SORBS3, MAP3K2, PNP, TMEM18, RASSF8, PRKAR1B, SIL1, NHSL1, ZCCHC8, R3HDM4, FAM3A,
BLM, TPH2, ANKMY1, CYP20A1, DROSHA, GADD45G, GPD1L, ATP5F1D, CHRNE, NDUFB1, OSTF1, ITGA7, STAT5A, ACTL6A, PDIA4, CLDN12, SH2D2A, ICE2, NLRP1, AGPAT5, VPS9D1, MRPS23, WASF2, DAP3, UNC50,
GPS1, FAM163A, TRIM28, RND2, ABCD1, RPRD1B, ZNF703, TSGA10, CPVL, ZNF865, CHMP2A, TNIK, KCTD8, CYB5D2, PCMTD2, FBXO42, CHUK, CDK7, CEACAM19, NR2F1, SPATA31G1, FBXO39, EEPD1, AGRN, TSG101,
CASP8, KNG1, STX4, ZNF556, TMSB15B, SERPINA1, SH3GLB2, PTPN5, FBXW11, CPEB2, NR1D1, BCAS1, KDM5A, APOBEC3D, RESF1, SMIM7, SACK1E, KLRG2, TARBP2, KLF13, PDCL2, KITLG, RPN1, FGGY, ARCN1,
SLC10A2, GRIN3B, NDUFC2, ASNSD1, ZNF277, ASF1A, ZNF845, XRN1, COX6A1, GNG10, MTURN, KCNT1, RBM42, RABL2B, BRAP, CPSF3, TUBB4A, SOCS3, PINLYP, DLEU1, PRRT4, EAF1, MGAT5B, PRR12, LINC02694,
IFI44L, RAB2B, WDR11, FBXL19, LHFPL7, MEGF11, ATG13, ASPNAT, ZC3H7A, UPK3A, MMRN1, BRCC3, PKNOX2, SLC35E2B, SLC2A4, CHPT1, B3GALT6, MYO1C, C19orf73, IGLL1, MOSPD1, GOLGA8M, CTXN3, DENND1B, KLHL36,
RDH11, SYNJ2BP-COX16, PIK3CD, MED18, ASB13, METTL26, HNRNPH2, APIP, RAB11FIP4, CD2BP2, ZNF280A, CKMT2, MMP9, LILRB1, ZFAND5, AQP8, FIP1L1, THAP3, GALNT7, FOXK1, PLAG1, C9orf152, PPP2R2D, JPT1, CIITA,
SLC35F6, ANKRD31, SQLE, CFAP210, NAA60, SLC25A21, LSS, DORIP1, PROSER1, ADORA2B, UNC5A, IRF1, EPB41L2, CRPPA, CIMAP1D, HMG20B, SPTBN1, ID1, HPS1, NTRK1, ANK2, CSTPP1, PNN, HYCC1, IGKC,
NECAB1, AHDC1, DMPK, MYO5A, SLC2A13, PLAUR, GMDS, CFAP299, ADAMTS17, NAB2, PODXL, VPS26C, SFXN4, PSCA, WDR55, ZNF235, ERMARD, EXOSC1, TULP3, CIMIP5, RIMS3, PPM1N, DIMT1, SBNO2, HES7,
TMEM14B, CNPY4, CASTOR2, FBXL12, MASTL, RNF224, CALHM2, GPS2, TRIM31, RPL4, WFDC2, ESRRB, RASA2, XKR6, NKPD1, IFT56, TMEM125, PPP1R11, TRPM2, GTF2H1, RNF216, GPATCH8, INSYN1, RCBTB1, CSE1L,
TBCB, CGB2, SH3BP2, ZNF287, PLD4, SLC35C1, SGTB, CRLF3, FUCA1, ZNF550, GRM6, ROBO2, SS18L2, FAM120A2P, SLC35F2, ZNF3, SKIDA1, SERBP1, MRM2, SCARF2, LRP11, DIDO1, LRRC4B, SEC24C, CAV3,
USP30, RABGGTB, UPK2, PGAP1, GATD3B, TMBIM4, HEG1, PKP2, EOLA1, PPP1R3E, SMARCA4, GRHPR, ALLC, LRRC14B, BRD10, SUSD1, HPDL, SART3, DIP2A, DCP2, ACY3, FOXD1, AP3M2, INTS2, ABCG4,
S100A7P3, MPRIP, AP3S1, CEP63, VDAC3, NHLRC1, MARCKS, NCKAP1, ZNF205, MAP2K4, FBXO33, DNAJC6, NUP188, RMND5B, SHISA4, BTBD8, SLC6A1, ATG9A
